L-methionine metabolic process
Nakaseomyces glabratus CBS 138, Gene Ontology annotations

The chemical reactions and pathways involving L-methionine (2-amino-4-(methylthio)butanoic acid), a sulfur-containing, essential amino acid found in peptide linkage in proteins.

Identifier: GO:0006555
Synonyms: methionine metabolism
Parent terms: is a sulfur amino acid metabolic process; is a proteinogenic amino acid metabolic process
Child terms with annotated genes: L-methionine biosynthetic process (6)
Aspect: biological process
Evidence codes: IEA electronic annotation

Genes annotated directly (2):
- MET12 (methylenetetrahydrofolate reductase (NAD(P)H) MET12): acts upstream of or within, IEA
- MET13 (methylenetetrahydrofolate reductase (NAD(P)H) MET13): acts upstream of or within, IEA

Further genes annotated to more specific terms (5):
CAGL0J08316g, CBF1, MET6, STR3, TRX2
